Organism: Homo sapiens
Source: Harmonizome dataset GO Biological Process Annotations 2023
Set type: biological process
Association: gene-biological process associations from curated gene annotations
Measurement: association by literature curation

Genes (1):
TNFAIP3

Set: B-1 B cell homeostasis
The process of regulating the proliferation and elimination of B cells of the B-1 subset such that the total number of B-1 B cells within a whole or part of an organism is stable over time in the absence of an outside stimulus. B-1 B cells are a distinct subset of B cells characterized as being CD5 positive, found predominantly in the peritoneum, pleural cavities, and spleen, and enriched for self-reactivity. (Gene Ontology, GO_0001922)
Link: http://amigo.geneontology.org/amigo/term/GO_0001922
